Organism: Homo sapiens
Source: MSigDB 2026.2.Hs, Human Phenotype Ontology

Members (5):
UPB1, SLC28A1, DPYS, SLC25A21, DPYD

Gene set: HP_ABNORMAL_URINARY_PYRIMIDINE_LEVEL
Abnormal urinary pyrimidine level. Any deviation from the normal amount of a pyrimidine compound in the urine. Pyrimidines and pyrimidine derivatives are compounds containing a pyrimidne ring, which is a six-member aromatic heterocycle which consists of two nitrogen atoms (at positions 1 and 3) and four carbon atoms. The nucleotides cytosine, thymine and uracil are pyrimidines. []
Exact source: HP:0033162
